Anaphylaxis
Mus musculus, Rat Genome Database disease ontology annotations

An acute hypersensitivity reaction due to exposure to a previously encountered ANTIGEN. The reaction may include rapidly progressing URTICARIA, respiratory distress, vascular collapse, systemic SHOCK, and death.

Identifier: DOID:9007278
Synonyms: Anaphylactic Reaction; Anaphylactic Reactions; Anaphylactic Shock
Parent terms: is a Immediate Hypersensitivity
Evidence codes: IEP expression pattern; IMP mutant phenotype; ISO sequence orthology

Genes annotated directly (17):
- Il4 (interleukin 4): IEP PMID:24468678; ISO PMID:28095662
- Aspg (asparaginase): ISO from CTD PMID:65671
- Ltb4r1 (leukotriene B4 receptor 1): ISO from CTD PMID:10934231
- Vcam1 (vascular cell adhesion molecule 1): ISO PMID:21604443
- Ptgs2 (prostaglandin-endoperoxide synthase 2): IMP PMID:17822719; ISO PMID:18480553
- Ptgs1 (prostaglandin-endoperoxide synthase 1): ISO PMID:18480553
- Cma1 (chymase 1, mast cell): ISO PMID:17081716
- Grap2 (GRB2-related adaptor protein 2): ameliorates, IMP PMID:18664516
- Nlrp3 (NLR family, pyrin domain containing 3): ISO from CTD PMID:19767079
- Agt (angiotensinogen): ISO PMID:1422942
- Fcgr3 (Fc receptor, IgG, low affinity III): ISO PMID:26396093 | susceptibility, ISO PMID:23545275
- Kng1 (kininogen 1): ISO from CTD PMID:7623993
- Btk (Bruton agammaglobulinemia tyrosine kinase): treatment, ISO PMID:22228807
- Adrb1 (adrenergic receptor, beta 1): disease progression, ISO PMID:20959119
- Cabs1 (calcium binding protein, spermatid specific 1): treatment, ISO PMID:25632019
- Hdac3 (histone deacetylase 3): IMP PMID:24619412
- Hp (haptoglobin): ISO PMID:12147031
